multimeric ribonuclease p complex
Homo sapiens, Harmonizome dataset GO Cellular Component Annotations 2015

A ribonuclease P complex that generally contains a single RNA molecule and several protein molecules. Examples of this complex are found in Archaeal species. (Gene Ontology, GO_0030681)

Link: http://amigo.geneontology.org/amigo/term/GO:0030681
Set type: cellular component

Genes (7):
POP1, POP4, POP5, POP7, RPP30, RPP38, RPP40
